Compound: Hispidol
Species: Homo sapiens
Database: Probes & Drugs

Targets (5):
- ADORA1 (adenosine A1 receptor): biochemical pActivity 6.45
- MAOA (monoamine oxidase A): biochemical pActivity 6.58
- MAOB (monoamine oxidase B): biochemical pActivity 5.95
- PPO2: biochemical pActivity 4.42
- TYR (tyrosinase): cellular pActivity 4.42
